Gene list: Dental Caries
Species: Homo sapiens
Database: Enrichr library GeDiPNet 2023
Set type: genes associated with a disease
Resource: http://gedipnet.bicnirrh.res.in/

Genes (9):
ANKRD17, GABRP, IRAK3, ITGAL, KIF6, KPNA4, NACA4P, PIP5K1B, TSHR
